Organism: Rattus norvegicus
Source: Rat Genome Database, Mammalian Phenotype annotations

Genes whose perturbation gives this phenotype (2):
- Wfs1 (wolframin ER transmembrane glycoprotein): PMID:28860598; PMID:29976929
- Tg (thyroglobulin): PMID:11089535

Phenotype: increased endoplasmic reticulum stress
increase in the accumulation of misfolded or unfolded proteins in the endoplasmic reticulum lumen; this accumulation may be stimulated by genetic or environmental factors
Identifier: MP:0020354
Synonyms: enhanced ER stress; increased ER stress
Parent terms: is a abnormal endoplasmic reticulum stress
